Organism: Homo sapiens
Source: Human Phenotype Ontology gene annotations

Genes with this phenotype in their diseases (9):
- MYPN (myopalladin): Familial isolated restrictive cardiomyopathy (ORPHA:75249, frequent)
- TNNT2 (troponin T2, cardiac type): Familial isolated restrictive cardiomyopathy (ORPHA:75249, frequent)
- PIEZO1 (piezo type mechanosensitive ion channel component 1 (Er blood group)): Dehydrated hereditary stomatocytosis (ORPHA:3202, very rare)
- SLC4A1 (solute carrier family 4 member 1 (Diego blood group)): Dehydrated hereditary stomatocytosis (ORPHA:3202, very rare)
- KIF20A (kinesin family member 20A): Familial isolated restrictive cardiomyopathy (ORPHA:75249, frequent)
- KCNN4 (potassium calcium-activated channel subfamily N member 4): Dehydrated hereditary stomatocytosis (ORPHA:3202, very rare)
- SLC37A4 (solute carrier family 37 member 4): Glycogen storage disease due to glucose-6-phosphatase deficiency type Ib (ORPHA:79259, occasional)
- FLNC (filamin C): Familial isolated restrictive cardiomyopathy (ORPHA:75249, frequent)
- TNNI3 (troponin I3, cardiac type): Familial isolated restrictive cardiomyopathy (ORPHA:75249, frequent)

Phenotype: Pulmonary venous hypertension
An abnormal increase in pressure in the pulmonary veins, usually as a result of left atrial hypertension.
Identifier: HP:0030950
Parent terms: is a Abnormality of pulmonary circulation
